# response to sorbitol

Organism: Homo sapiens
Source: Gene Ontology annotations
Aspect: biological process
Evidence codes: IDA direct assay; IMP mutant phenotype

Any process that results in a change in state or activity of a cell or an organism (in terms of movement, secretion, enzyme production, gene expression, etc.) as a result of a sorbitol stimulus.

Genes annotated directly (2):
- CDT1 (chromatin licensing and DNA replication factor 1): involved in, IDA PMID:21856198
- KAT7 (lysine acetyltransferase 7): involved in, IMP (regulates DNA replication origin binding; regulates transcription cis-regulatory region binding; regulates protein binding) PMID:21856198

Further genes annotated to more specific terms (2):
MAP2K3, MAPK13

Identifier: GO:0072708
Synonyms: response to glucitol
Parent terms: is a response to carbohydrate
Child terms with annotated genes: cellular response to sorbitol (2)
